Organism: Mus musculus
Source: miEAA, miRTarBase mature

microRNAs (4):
mmu-miR-15a-5p, mmu-miR-30e-5p, mmu-miR-324-3p, mmu-miR-335-3p

microRNA set: Ccnjl
